COMM domain
Homo sapiens, Harmonizome dataset InterPro Predicted Protein Domain Annotations

Link: https://www.ebi.ac.uk/interpro/entry/IPR017920
Set type: protein domain
Association: protein-protein domain associations by sequence similarity to domain signatures
Measurement: association by computational motif search

Genes (10):
COMMD1, COMMD6, COMMD10, COMMD8, COMMD7, COMMD5, COMMD2, COMMD9, COMMD3, COMMD4
